HT115
Homo sapiens, Harmonizome dataset CCLE Cell Line Gene Expression Profiles

Human colon carcinoma cell line. (BRENDA Tissue and Enzyme Source Ontology, BTO_0003460)

Set type: cell line
Association: gene-cell line associations by differential expression of gene across cell lines
Measurement: gene expression by microarray

High expression (336):
FAM131B, CLDN15, PLEKHG6, LINC00173, OBSCN, PF4, MYRFL, LOC100506125, MUC13, CYP4F2, ANKMY2, FUT3, B3GALT5, MAPKAPK5, LCOR, PPBP, MUC12, CCDC196, C6orf136, MKRN1, MDH2, GUCY2C, CASP5, EQTN, ABCG8,
SLC10A2, FSIP1, PIGR, FUT6, MUC3A, FKBP4, NDUFA9, PIP5K1B, ESRRA, UQCRC2, APEH, AVL9, IL33, GIPC2, PLEKHB2, CCDC170, CLDN3, REG1A, NT5DC3, HNF1A, CDX2, SLCO1B3, KICS2, DEPDC4, FASTKD4,
PCK1, HECTD3, ISX, CMAS, GCN1, TMEM171, ACADS, ATP6V1C2, ATP5F1B, AGR3, MLXIPL, PTPRO, UBXN10, LRRC19, MYRIP, NOP9, FOXK1, PRRC1, LOC730102, TM4SF4, SURF6, KLHL34, FCAMR, DUSP16, RSPH1,
TM4SF20, CLCN1, REG1B, FUT2, ABHD11, RRP7A, EIF3B, ALDOB, BUD23, TNMD, RGS22, MUC2, COPZ1, GPA33, GSTK1, TMEM102, GOT1, PRXL2B, OOEP, TPRG1L, GALK2, RNF43, CBLC, CFTR, BZW2,
MRPS30, SAMD5, DTX2, GSDMB, CHIC1, LRIG3, SEMA4G, MUC17, SLC39A12, METTL27, NUP205, POC1B, PTRH1, HNF4G, NDUFAF3, KDM1B, GCNT3, EPHA1, VDR, SEC16B, ABCG5, RXRB, SLC5A1, MYH4, ANKRD22,
MAPKAPK5-AS1, TTC38, NAT2, CLDN2, NMUR2, IL20, DAZAP2, LINC03040, OSBP, LPAR5, MICALL2, C9orf152, MALRD1, TMPRSS2, AKR7A3, NUP37, ADIPOR2, GPN3, FA2H, CYP4X1, PPARA, AIFM3, GPD1L, JOSD1, ADH6,
SEMG1, FAM81A, BCL2L15, CHP2, PTPRB, FAT1, TBC1D15, GUCD1, NOPCHAP1, PPP1R36, UQCRC1, LURAP1L, TRPM6, NPC1L1, HDHD3, KRTCAP3, LYZ, CTXN3, TLN2, GLOD4, EPS8L3, CALB1, DDX43, MISP, HHLA2,
SI, AHCYL2, SLC26A3, PFKM, MRPS9, PTGR2, PDZD8, PELI1, GLIS3-AS1, EFCAB14, TMC5, KCNQ1, FAR2, STAT6, LRSAM1, ABCB1, VSNL1, LRATD1, COQ3, CDC42EP5, CAPN15, MRPS35, IQCH, CARD18, ULK4,
TMEM54, RNF10, ANKS4B, PTPN3, NRARP, TSPAN8, ANXA13, PTGES3, P2RY1, TNNI3, CHDH, SLC7A9, MRPL42, CXCL3, MYO1D, PRAP1, NPY6RP, CYP2J2, BRAP, CLIP2, TRIM31, TAMM41, KRTAP4-1, CXCL11, LIAS,
PF4V1, CLUH, LINC00543, KLK11, NELFA, DIP2C-AS1, LRRC75A, CYSTM1, HNMT, USH1C, UBE3B, ATP10B, IBTK, IL22RA1, DHODH, PPP1R14D, RASSF3, HEPH, TFCP2, CCDC51, TMBIM6, ARMC10, ZCCHC4, GLYCTK, TUBGCP4,
SLC9A3-OT1, SLC12A2, ACBD5, CALML4, POF1B, CA13, VILL, GK5, ADAT2, RAB5B, SERAC1, USP30, RIMOC1, PRKAA1, KLF3, PFKFB2, OTC, KIF16B, IL36R, LDLR, HOXB8, GAN, GABRR1, DPEP1, TMEM106C,
TMED6, DNAH7, MYOM3, EMG1, DENND4C, FBXO36, SIAE, PDXK, BORCS5, THRA, PTPRH, ACADVL, ETV4, COG5, NUDT16L2P, KRT20, COX10, CMBL, PLS1, ISOC1, EIF3D, KLK1, CYP2C18, FAM221A, NOX1,
IHH, NOXO1, MYO5B, CPNE7, BIK, MOB3B, NOM1, BRIX1, PIGL, ADAP1, NR1H4, CEP76, RABL3, WRN, ADH1C, LOC100288152, ARHGAP32, ANO9, SNAPC3, ZNF823, MRPL19, MST1R, NAA80, USP3, PMCH,
SLC6A20, HACL2, PTGES2, RACGAP1, C3orf85, SELENBP1, PRDM4, PGGHG, TRABD2A, GSKIP, ITPK1

Low expression (390):
CSNK2A2, N4BP1, HERPUD1, CRHBP, SFXN5, EFNB3, GBGT1, LOC283914, MRPS21, ATP13A4, EID2B, AAK1, KCNK12, ANKRD55, SEPTIN3, LINC02873, CAMK2A, CFAP97D1, FAM186A, MCRIP1, KRABD3, LRRC27, GAS1, CFAP184, APOF,
EFHC1, RSPRY1, CFAP299, SLC38A12, CR1, FAXDC2, ZNF350, EFCAB5, CCDC87, FGF10, USP26, SMAD9, P3H1, ZNF540, ZIC3, SLC39A13, AGTR1, TMEM150A, ASCL3, LOC100506258, PLCG1, MTCL3, CCR5, CARMIL2, NOVA2,
PREX2, CD69, LOC100126784, COL27A1, ZNF319, ZNF614, DDX59, SLC26A2, TIGIT, MARCHF4, SEC24B, PRDM14, NEGR1, SCN9A, COL4A6, IRF4, PCGEM1, FAM124A, SEPTIN12, PURG, ZNF32, ZNF418, BRD7P3, ARL2BP, ROPN1L,
HTN3, FSD1L, SPIC, TLL2, IRAG2, NSG1, MYO5A, ZNF717, B3GAT1, EBF2, FIBIN, TFDP3, DAAM2, PKHD1L1, CLPS, OSTCP1, OR8G1, UTRN, CFAP96, ATF5, ZNF512B, LOC100129620, F2RL2, CSN1S2AP, XIRP2,
ZC3H7B, TMCC2, LPAL2, SSBP2, BOC, PDE6G, LY86-AS1, LRTM1, IL4, KATNAL1, OSTC, ST3GAL5, ARHGEF38, DNAJC6, BMPER, GPR50, S100A8, PACRG, ANKRD30A, WDPCP, ERCC3, FRMPD3, SIRPB2, EDNRB, SH3BP5,
TRAV20, NPAS3, FTCD, PIP5K1A, CLEC2D, CAPN13, CYP2B7P, CCDC7, IBSP, IGFBP1, ACMSD, CEP85L, KCTD7, CPXM2, MYLK3, FXYD6, SEPHS1, LBP, CSRP3, VN1R1, ERVV-1, CSF1, KCNE2, AMPH, WAS,
AGT, ABCC5, AVIL, CYS1, THPO, RNF121, EDA2R, BHLHE23, TOR1A, CST1, TAL2, CACNA1B, FIGN, PFKFB1, KCNQ3, ADCY10, FCER2, ATP6V0D2, GAP43, FBXL3, ZNF287, OR51B2, TXNDC15, CDC16, BOLA3-DT,
C16orf89, RNASE7, LOC100506929, STPG2, EDNRA, CATSPERT, FGF9, ZNF425, IL26, LINC00174, SLITRK4, SLC6A4, CLRN1, LEP, LOC100131691, CECR2, NICN1, LRRC8C-DT, ALOX12P2, ADCY2, HIPK4, BCL2A1, THY1, FERD3L, HNRNPDL,
TMEM255B, CCL18, LOC100505851, TSNARE1, CEACAM4, SHISA9, IL5RA, NCAN, SERPINA12, CAPN3, STAP1, NANOS2, TNFSF8, IQCF4P, USP11, FMNL1, DRC8, GPRASP3, CCDC160, KLHL41, ACRV1, MORC2-AS1, CFAP54, CXXC1P1, DEGS1,
CXCL17, ZNF579, C19orf12, SALL2, NYAP1, ADAMTS5, TNFRSF17, HVCN1, JPH3, SPSB4, ZNF831, MINDY1, CNPY4, ZSCAN20, COL14A1, SLC35B4, ESX1, RRH, SOX11, MPP2, GLB1L3, ZNF354C, TRPC5, SRSF12, GRIA3,
NPPB, CDS2, TDH, NPTX1, ZNF606, TRPM8, LAMC3, KCNS1, SMARCAD1, LILRB2, QTMAN, ZNF546, KSR1, TMEM255A, DLK1, ZNF385D, SOX15, C8orf44, NXPE3, ATP6V1G2, H3-4, SPMIP8, LMAN2L, ZNF346, IFT20,
RRAGC, HIVEP3, IKBIP, N4BP2, SERPINB4, ESRRG, SEMA6D, SRGAP3, RNF146, CACNA1I, SV2B, PRMT2, CIMIP6, FLI1, TNFRSF9, LOC646268, SLC12A5, EPHA8, AQP4-AS1, LOC284648, TRAV16, KCNK13, PBRM1, MXD3, LRTM3,
CPN1, GK2, ALK, TGM7, SLC47A2, PDPN, TMEM74, ARSI, FNDC5, HOXD-AS2, ZNF615, ZNF548, PAK3, KANK4, KIF25, ZNF235, GALNT16, MAL, MEIS1, B4GALNT1, ALOX15B, LOX, MAGEE1, AP1S2, ARHGAP9,
TMEM65, GRPR, ZNF134, SIGLEC1, NTF3, CFAP91, CDH6, MPO, CCNA1, RAB6B, PLEKHG2, TRAV10, ADORA2A, FLACC1, BACE1, LILRB3, PIANP, PTN, KLF12, ASCL1, ZNF626, ANKRD7, FAM149A, SPHKAP, ADAM33,
FBXO39, LOC100505797, TFAP2D, ITK, LILRA5, SLC38A4, ORAI2, CCDC88A, CYLD, SOAT2, LINC00515, ANGPTL6, C2orf81, AMZ1, LOC100132735, GPRIN1, TTLL11, HOXD9, LINGO3, LOC100505650, ARMCX3, PECAM1, WDR86, LOC100506844, DDI1,
ABCA8, BEND2, ABHD8, CAMK2N2, BNC2, SLC9C2, TRAV40, CRMA, CLCA2, FOXE1, GPLD1, DEUP1, CIAPIN1, CDKN2B-AS1, PCDH19
